Organism: Homo sapiens
Source: Enrichr library Rummagene signatures
Set type: gene sets mined from supplementary tables of open-access papers
Resource: https://rummagene.com/

Labelled up (10):
- TCP1 (t-complex 1)
- RPS3 (ribosomal protein S3)
- EPRS1 (glutamyl-prolyl-tRNA synthetase 1)
- RPL26 (ribosomal protein L26)
- RPS2 (ribosomal protein S2)
- RPL13 (ribosomal protein L13)
- RPS23 (ribosomal protein S23)
- RPL28 (ribosomal protein L28)
- RPL26L1 (ribosomal protein L26 like 1)
- RPL29 (ribosomal protein L29)

Gene list: PMC8375304-Table 5.XLSX-Reactome up-regulated-Unnamed 47
Study: PMC8375304
